Gene list: USP19
Species: Homo sapiens
Database: Harmonizome dataset Pathway Commons Protein-Protein Interactions
Description: ubiquitin specific peptidase 19.  (NCBI Entrez Gene Database, 10869)
Link: http://www.ncbi.nlm.nih.gov/gene/10869
Set type: interacting protein
Association: protein-protein associations from low-throughput or high-throughput protein-protein interaction data
Measurement: association by data aggregation

Genes (211):
POLR2E, UXT, FAF2, TUBB4B, FLII, GMPS, RUVBL2, AHSA1, HSPA8, YLPM1, SYVN1, AURKB, IARS1, AARSD1, DNMT1, ACTBL2, ATAD1, HSPE1, USP4, MGMT, CRKL, NAP1L1, TAB1, PRDX1, SIAH2,
BIRC3, CDC37L1, DOCK7, GLMN, FLNA, CCDC117, CCDC6, PDRG1, PHGDH, PTCRA, PPIA, EFTUD2, PRR14L, IKBKG, BABAM2, PRPF8, SNRNP200, DMWD, MCM4, CAMK2G, SLC25A6, SCRIB, PDHA1, TUBA1B, XIAP,
TTC9C, PFDN2, UPF1, KIF3A, ECEL1, TTC4, PPID, PPP5C, MARCKS, SSB, BABAM1, CEP97, SUCLG2, VAPA, TARS2, SACK1H, ARAF, NADSYN1, STMN1, BAG2, HSP90AB1, ABRAXAS2, SLC25A3, CHUK, HSPD1,
NPM1, CFTR, MCM5, SUGT1, NUDCD3, HERC2, FKBP8, SYNE2, VBP1, DNAJC7, CDK1, CACYBP, NEURL4, TRIP12, BRCC3, TOMM34, SAAL1, HSPA5, OSBP, VAPB, SMYD3, TMOD4, CD2BP2, SEC61A2, PLP2,
HMOX2, TPI1, LRPPRC, ANKRD49, FBXO38, CHORDC1, ZNHIT2, XRN2, UNC45A, TAB2, LAT, CNOT6, FKBPL, BIRC2, CDK11A, FKBP6, AIP, RPS7, TLN1, TMEM33, BUB3, LAMTOR4, PIH1D1, MYLK2, ABL2,
IKBKB, HUWE1, HNRNPM, BIN1, XPO1, RAE1, MOB1B, PYGL, GCN1, DYNC1H1, CANX, HSP90AA1, RUVBL1, CDK4, PARK7, AKAP1, SUMO2, PPP2R1A, SIAH1, RNF2, MIF, TUBB, STUB1, TFIP11, SCML2,
DNAAF2, CKAP5, PTGES3, TNPO3, FER, SLC25A5, HSPA1B, SKP1, DCAF4, MLF2, HNRNPAB, SEC61A1, MOB1A, USP7, NUP98, NUP160, TRIM21, SEL1L, STIP1, HSPA4, DNAAF10, CDC37, HLTF, UBC, CSE1L,
CSNK1A1, RPAP3, PLCE1, FKBP4, IRS4, LSM7, SRPRB, URI1, TXN, PPIL4, ACADSB, EIF4B, DPCD, RAF1, ZNF207, SPNS1, PRPS1, HIF1A, FKBP5, ENO1, GTF2I, MCMBP, MCM6, ELAVL1, CALD1,
NUDC, SLC1A5, PPM1G, DERL1, BASP1, PSMD2, SGTA, USP14, DNAJB1, SRP68, CTTN
